CUL4B
Homo sapiens, Enrichr library Enrichr Submissions TF-Gene Coocurrence

Set type: genes that most often occur with a transcription factor in gene lists submitted by users
Resource: http://amp.pharm.mssm.edu/Enrichr

Genes (299):
RAD21 HOOK2 RBM39 PKN1 IDH1 TUBA1A MAP1B ABCA1 DDX21 SLC25A5 ARFGEF1 FLNB MSN VPS35 ACTN4 DDX17 LMNA ABCE1 IPO5 ATRX ARF4 PARP1 CELSR1 GNAS RAD50
ACTR2 DDB1 EZR TXNIP PIGU GAPDH VIM FLNA USP9X SFPQ PDPK1 LCOR PTP4A1 MRPS7 GTPBP4 NUFIP2 TPM1 CD2AP SERPINB8 KTN1 JUN DNAJB4 FN1 LRIG1 PHF3
IGF2BP3 HOOK3 TBL1XR1 MCM3 EEF2 SMC2 NPM1 HNRNPA1 HUWE1 RTN4 CBX3 FXR1 MSH2 ATM LRPPRC STAG2 RB1CC1 RB1 NUCKS1 ANXA1 CUL3 PICALM TMPO DNAJA1 H1-2
SGK1 HSPA8 CLTC DPYSL2 NEDD4 SLC2A1 HSP90B1 PRKACB HSPA9 DEK PDS5B CBX5 HSPD1 HSP90AB1 OSBPL8 HSP90AA1 RAN PSIP1 AP1S2 CENPF AURKB NAMPT KPNA2 CUL1 ARHGAP5
KPNA3 PXDN DDIT4 DHX15 HNRNPC HSPH1 SRSF7 NIPBL STMN1 CD44 GSK3B CTDSP2 HNRNPD EPRS1 PHF6 EEF1A1 EIF2S2 HOOK1 THOC2 PHIP ATP6V1A DDX5 AKAP12 CALD1 RO60
RASA1 OGT XPOT NAA15 HNRNPM UBR5 PRKCSH PSMA7 DUSP6 BHLHE40 RICTOR LGALS1 ZNF638 CAT SLC38A2 ENAH RBBP7 ADD3 THBS1 EGR1 MCM2 CANX TUBB XPO1 ACTB
DNM1L MBNL1 STAT3 IPO7 UBE3A CLIC4 MKI67 MYH10 SH3BGRL MCM6 SERBP1 BZW1 ATP2A2 MYH9 HDAC2 CDK1 YWHAZ ATP2B1 HNRNPU GLS FOS NOP58 UBA6 NEK7 DSP
TFRC KIF5B ASNS TNPO1 ACLY PPP1R12A AHNAK IQGAP1 DDR2 ACSL4 KPNB1 ETF1 PLS3 EEA1 EGFR TOP2A HIF1A DKC1 CTNNB1 COPS2 MATR3 MSH6 PRKAR1A MARCKS FMR1
TSC22D1 DSTN YWHAQ NUCLEOLIN HNRNPA2B1 PKM LMNB1 TPR POLR1G MTDH POLR1B CHD4 IL6ST SF3B1 SUZ12 RIF1 PAFAH1B1 JMJD1C TOP2B PCM1 UBE2D3 GPI FUBP1 NASP DHX9
VCL PPP1CB EIF4A2 LDHA MAPK1 TOP1 KIF11 MCM4 SSB CDC5L EIF3A PJA2 NONO HNRNPH1 SMARCA1 CITED2 EIF4G2 SPTBN1 G3BP2 PABPC1 SET HSPA4 XRCC5 SMCHD1 DDX3X
HMGB1 RPS6KA3 BCLAF1 SMARCA5 RDX NR3C1 PTEN PRKDC ROCK2 SRSF1 TRIP12 LAMP2 HSPA5 LIMA1 DST CDKN1A SPAG9 PRPS1 ITGB1 PDCD4 RANBP2 ROCK1 PITRM1 PCDHB16 TAOK1
SMC3 CAND1 RRM2 NAP1L1 SMC1A SLC4A7 MTHFD1 PRNP SMC4 ERBIN NCKAP1 STAT1 ACTN1 CAPRIN1 CSE1L NDRG1 NCOA3 PCNA PGK1 TRAF3 DNPEP SYNCRIP TXNRD1 HSPB1
